Curated Gene Ontology annotations of one organism
Evidence codes: EXP inferred from experiment

trimethylamine monooxygenase activity (molecular function, GO:0034899)
- tmm (Trimethylamine monooxygenase): enables, EXP PMID:22006322

Organism: Methylocella silvestris BL2
